Organism: Gallus gallus
Source: Gene Ontology annotations
Aspect: biological process
Evidence codes: IEA electronic annotation

Genes annotated directly (1):
- PROX1 (prospero homeobox 1): involved in, IEA

GO term: positive regulation of forebrain neuron differentiation
Any process that activates or increases the frequency, rate or extent of forebrain neuron differentiation.
Identifier: GO:2000979
Parent terms: is a positive regulation of neuron differentiation; is a regulation of forebrain neuron differentiation
Regulates: positively regulates forebrain neuron differentiation
